GO0006333 chromatin assembly or disassembly
Mus musculus, miEAA, miRWalk GO mature

microRNAs (10):
- mmu-let-7b-5p
- mmu-miR-7b-5p
- mmu-mir-100
- mmu-miR-30e-5p
- mmu-miR-223-3p
- mmu-miR-340-5p
- mmu-miR-15a-5p
- mmu-miR-190a-5p
- mmu-miR-181a-5p
- mmu-miR-297a-5p
